Organism: Homo sapiens
Source: CellMarker 2.0
Tissue: Calvaria
Condition: normal

Marker genes (1):
- DLX5 (distal-less homeobox 5): experiment (PMID 33473154)

Cell type: Osteoprogenitor cell, Calvaria
Cell Ontology: CL:0007010
Papers: Dissecting human embryonic skeletal stem cell ontogeny by single-cell transcriptomic and functional analyses. Cell research 2021 (PMID 33473154)
